# negative regulation of cholesterol transport (GO:0032375)

Organism: Homo sapiens
Source: miEAA, GO Annotations indirect mature

microRNAs (18):
- hsa-let-7a-5p
- hsa-miR-138-5p
- hsa-miR-139-5p
- hsa-miR-146a-5p
- hsa-miR-146b-5p
- hsa-miR-155-5p
- hsa-miR-15a-5p
- hsa-miR-16-5p
- hsa-miR-199a-5p
- hsa-miR-21-5p
- hsa-miR-26b-5p
- hsa-miR-335-5p
- hsa-miR-339-3p
- hsa-miR-34a-5p
- hsa-miR-508-3p
- hsa-miR-9-3p
- hsa-miR-9-5p
- hsa-miR-92a-3p
